Gene list: PMC6547541-13059 2019 1713 MOESM2 ESM.xlsx-Betw UP-Unnamed 9
Species: Homo sapiens
Database: Enrichr library Rummagene signatures
Study: PMC6547541
Set type: gene sets mined from supplementary tables of open-access papers
Resource: https://rummagene.com/

Labelled up (188):
ABCA2, ABHD10, ACTC1, AEBP1, AGR2, AMPD2, APBA1, APOE, ARHGAP22, ASCL1, ATP5F1D, ATP5ME, ATP6V0E1, BAIAP2L2, BCL2L14, BDKRB1, BEX1, BEX2, C1QBP, C1QL1, C8A, C8orf44-SGK3, CALR, CAND2, CAV1,
CBX2, CCBE1, CCNQ, CD72, CDCA7L, CDK5R2, CELF3, CELF4, CELF6, CIB1, CITED4, CLPP, CNGA3, COL1A1, CPLX1, CREB3, CREB3L1, CTSH, DAZAP2, DBP, DDX1, DDX19B, DDX54, DLL4, DUSP26,
EAPP, EGF, EID2B, EIF5A, EIF5AL1, ELOB, EXOSC7, EYA2, EZH2, F2R, FBLN7, FBXL15, FOXP2, FZD8, GDF15, GEM, GET3, GMNN, HAS3, HAX1, HCN2, HEY1, HGF, HK2, HNF4G,
HSF4, HSPA9, HYAL2, INS, IRX2, JAM3, KCNMA1, KIF1C, LARP1, LDB2, LTBP1, MAPK12, MAPRE3, MED19, MOB4, MORN4, MRPL14, MTRFR, MYG1, MYT1, NANOS1, NCK2, NDUFB11, NFASC, NKX2-2,
NME1-NME2, NME2, NME2P1, NPAS3, NR0B1, NUP93, NXPH3, PAPPA, PCBP3, PEX14, PFN1, PHB2, PHF1, PHGDH, PIN1, POLR2E, POLR2I, POMC, POU2F3, PPP1CA, PPP4C, PRDM1, PRKG1, PSMB5, PSMC2,
PSMD4, PSME1, RAB26, RGMA, RHCG, RHOD, RIPPLY2, RORB, RPL11, RPL26, RPL26L1, RPL31, RPL4, RPS14, RPS21, RPS6KA5, RUNX1T1, SERINC1, SERPINE2, SF3B4, SGK3, SLC2A14, SLC2A3, SLC61A1, SLC7A7,
SLIRP, SLIT3, SNAI2, SNTB1, SSBP3, SUSD4, SYT11, TAF9, TBL1X, TBL1Y, TCEAL1, TCF24, TCF7, TEAD3, TIMM13, TMC4, TMEM130, TMSB4X, TNFSF13, TRAPPC5, TRIM6, TRIM7, TSHZ1, TSPYL2, URM1,
USP2, VARS1, VEGFB, VWA5B2, VWC2L, YBX1, ZCCHC12, ZCCHC18, ZFP36L2, ZFR2, ZNF385A, ZNF414, ZNF418
